Relations of Homo sapiens BAZ1A in curated interaction databases, through Pathway Commons

BAZ1A interacts with ANOS1 (BioGRID) [PMID 33961781]; APEX1 (BioGRID) [PMID 28986522, 34079125]; ATM (BioGRID) [PMID 24800743]; AXL (IntAct/BioGRID) [PMID 35384245]; BAZ1B (IntAct/BioGRID/HPRD) [PMID 11980720, 31045206]; BIRC3 (BioGRID) [PMID 30948266]; BMI1 (IntAct/BioGRID) [PMID 26468281, 34316702]; BRCC3 (BioGRID) [PMID 35831314]; BRD3 (BioGRID) [PMID 30554943]; BRD4 (IntAct/BioGRID) [PMID 22761572, 32416067]; C9orf78 (BioGRID) [PMID 35241646]; CAPN6 (IntAct/BioGRID) [PMID 28514442, 33961781]; CCDC22 (IntAct/BioGRID) [PMID 26496610]; CCDC8 (BioGRID) [PMID 24711643]; CDC5L (IntAct) [PMID 20467437]; CENPA (BioGRID) [PMID 34079125]; CFTR (IntAct) [PMID 36012204]; CHD3 (BioGRID) [PMID 28977666, 35831314]; CHRAC1 (BioGRID/HPRD) [PMID 10880450, 14759371, 35271311, 35831314]; CIC (BioGRID) [PMID 29844126]; CSNK2A1 (BioGRID) [PMID 35271311]; DOT1L (BioGRID) [PMID 35850772]; ELAVL1 (BioGRID) [PMID 19322201]; ESR1 (IntAct/BioGRID) [PMID 31527615]; ESR2 (IntAct) [PMID 21182203].
BAZ1A interacts with EZH2 (BioGRID) [PMID 27634302]; FGFBP1 (BioGRID) [PMID 33961781]; FGFR3 (IntAct/BioGRID) [PMID 35384245]; FLT1 (IntAct/BioGRID) [PMID 35384245]; FLT3 (IntAct/BioGRID) [PMID 35384245]; FMO2 (BioGRID) [PMID 22242598]; FOXE1 (IntAct/BioGRID) [PMID 25609649]; FOXL1 (IntAct/BioGRID) [PMID 25609649]; GRHL1 (IntAct) [PMID 35013237]; GRK5 (BioGRID) [PMID 22952844]; H2AC4 (BioGRID) [PMID 27248496]; H2AC8 (BioGRID) [PMID 27248496]; H2AX (BioGRID) [PMID 25533843]; H2AZ1 (BioGRID) [PMID 35271311]; H2BC10 (BioGRID) [PMID 34079125]; H2BC21 (BioGRID) [PMID 35271311]; H2BC3 (BioGRID) [PMID 25533843, 27248496]; H2BC4 (BioGRID) [PMID 34079125]; H2BC6 (BioGRID) [PMID 34079125]; H2BC7 (BioGRID) [PMID 34079125]; H2BC8 (BioGRID) [PMID 34079125]; H3-3A (BioGRID) [PMID 36089195]; H3-3B (BioGRID) [PMID 36089195]; H3C1 (BioGRID) [PMID 25533843, 34079125, 36089195]; H3C10 (BioGRID) [PMID 25533843, 34079125, 36089195].
BAZ1A interacts with H3C11 (BioGRID) [PMID 25533843, 34079125, 36089195]; H3C12 (BioGRID) [PMID 25533843, 34079125, 36089195]; H3C2 (BioGRID) [PMID 25533843, 34079125, 36089195]; H3C3 (BioGRID) [PMID 25533843, 34079125, 36089195]; H3C4 (BioGRID) [PMID 25533843, 34079125, 36089195]; H3C6 (BioGRID) [PMID 25533843, 34079125, 36089195]; H3C7 (BioGRID) [PMID 25533843, 34079125, 36089195]; H3C8 (BioGRID) [PMID 25533843, 34079125, 36089195]; H4C1 (BioGRID) [PMID 25533843, 27248496, 30804502]; H4C11 (BioGRID) [PMID 25533843, 27248496, 30804502]; H4C12 (BioGRID) [PMID 25533843, 27248496, 30804502]; H4C13 (BioGRID) [PMID 25533843, 27248496, 30804502]; H4C14 (BioGRID) [PMID 25533843, 27248496, 30804502]; H4C15 (BioGRID) [PMID 25533843, 27248496, 30804502]; H4C16 (BioGRID) [PMID 25533843, 27248496, 30804502]; H4C2 (BioGRID) [PMID 25533843, 27248496, 30804502]; H4C3 (BioGRID) [PMID 25533843, 27248496, 30804502]; H4C4 (BioGRID) [PMID 25533843, 27248496, 30804502]; H4C5 (BioGRID) [PMID 25533843, 27248496, 30804502]; H4C6 (BioGRID) [PMID 25533843, 27248496, 30804502]; H4C8 (BioGRID) [PMID 25533843, 27248496, 30804502]; H4C9 (BioGRID) [PMID 25533843, 27248496, 30804502]; HDAC1 (BioGRID) [PMID 35831314]; HDAC2 (BioGRID) [PMID 35831314]; HMGA1 (BioGRID) [PMID 35271311].
BAZ1A interacts with HMGN2 (BioGRID) [PMID 35271311]; HMGN5 (BioGRID) [PMID 35271311]; HNF4A (BIND) [PMID 14988562]; HNRNPCL2 (BioGRID) [PMID 33961781]; HTT (IntAct) [PMID 17500595]; KDR (IntAct/BioGRID) [PMID 35384245]; KPNA1 (BioGRID) [PMID 33961781]; MAP1LC3B (BioGRID) [PMID 33545068]; MAX (IntAct/BioGRID) [PMID 25609649]; MBD2 (BioGRID) [PMID 35831314]; MBD3 (BioGRID) [PMID 35831314]; MECP2 (IntAct/BioGRID) [PMID 28514442, 33961781, 35271311]; MEN1 (BioGRID) [PMID 35850772]; MTA1 (BioGRID) [PMID 35831314]; MTA2 (BioGRID) [PMID 35831314]; MTNR1A (IntAct/BioGRID) [PMID 26514267]; MYC (BioGRID) [PMID 29467282]; NAA40 (BioGRID) [PMID 33916271]; NCOR1 (BioGRID) [PMID 17519354]; NUCKS1 (BioGRID) [PMID 35271311]; NUMA1 (BioGRID) [PMID 35271311]; NUP43 (BioGRID) [PMID 37689310]; NUPR1 (BioGRID) [PMID 32780723]; PARP1 (BioGRID) [PMID 34079125, 35271311]; PLEKHA4 (BioGRID) [PMID 31091453].
BAZ1A interacts with POLE3 (BioGRID/HPRD) [PMID 10880450, 12434153, 14759371, 33961781, 35831314]; POLR1D (BioGRID) [PMID 35271311]; POLR1E (BioGRID) [PMID 35271311]; PPP1CA (HPRD) [PMID 15231748]; PRKN (BioGRID) [PMID 35256949]; PRP4K (BioGRID) [PMID 35831314]; PYHIN1 (IntAct/BioGRID) [PMID 25665578, 28077445]; RAD21 (BioGRID) [PMID 35831314]; RAF1 (BioGRID) [PMID 36244648]; RAN (IntAct/BioGRID) [PMID 30021884]; RBBP4 (BioGRID) [PMID 22939629, 35831314]; RBBP7 (BioGRID) [PMID 35831314]; RHOA (IntAct/BioGRID) [PMID 26496610]; SATB1 (BioGRID/HPRD) [PMID 12374985]; SMAD2 (IntAct/BioGRID/HPRD) [PMID 15231748]; SMAD9 (IntAct/BioGRID/HPRD) [PMID 15231748]; SMARCA1 (BioGRID) [PMID 35271311]; SMARCA2 (BioGRID) [PMID 16877760]; SMARCA5 (BIND/IntAct/BioGRID/HPRD) [PMID 10655480, 10747848, 10880450, 11980720, 12198550, 12374985 and 4 more]; SMARCAD1 (BioGRID) [PMID 21549307]; SMARCC2 (BioGRID) [PMID 35831314]; SMC1A (BioGRID) [PMID 35831314]; SMC3 (BioGRID) [PMID 35831314]; SNW1 (IntAct) [PMID 20467437]; SRPK2 (BioGRID) [PMID 26167880].
BAZ1A interacts with STAG1 (BioGRID) [PMID 35831314]; STAG2 (BioGRID) [PMID 35831314]; SUMO2 (BioGRID) [PMID 19394292, 32786267]; TBC1D32 (BioGRID) [PMID 32060556]; TEAD2 (IntAct/BioGRID) [PMID 25609649]; TEK (IntAct/BioGRID) [PMID 35384245]; TIPARP (BioGRID) [PMID 35439318]; TLK2 (IntAct) [PMID 33323470]; TRIM67 (BioGRID) [PMID 36215168]; UCHL1 (BioGRID) [PMID 32120844]; UGGT1 (IntAct/BioGRID) [PMID 26496610]; XRCC5 (BioGRID) [PMID 21172662]; XRCC6 (BioGRID) [PMID 21172662]; YWHAG (IntAct/BioGRID) [PMID 28514442, 33961781]; YWHAQ (IntAct/BioGRID) [PMID 28514442, 33961781]; ZBTB7A (IntAct/DIP) [PMID 26816381]; ZNF263 (BioGRID) [PMID 32051553]; ZNF330 (BioGRID) [PMID 34079125]; ZNF467 (BioGRID) [PMID 33961781]; ZRANB1 (BioGRID) [PMID 35944360].
BAZ1A is in a complex with CHD3 (CORUM) [PMID 12198550]; CHRAC1 (IntAct/CORUM) [PMID 10880450, 12434153, 14681455, 14759371]; HDAC1 (CORUM) [PMID 12198550]; HDAC2 (CORUM) [PMID 12198550]; MBD2 (CORUM) [PMID 12198550]; MBD3 (CORUM) [PMID 12198550]; MTA1 (CORUM) [PMID 12198550]; MTA2 (CORUM) [PMID 12198550]; POLE3 (IntAct/CORUM) [PMID 10880450, 12434153, 14681455, 14759371]; RAD21 (CORUM) [PMID 12198550]; RBBP4 (CORUM) [PMID 12198550]; RBBP7 (CORUM) [PMID 12198550]; SMARCA5 (IntAct/CORUM) [PMID 10655480, 10747848, 10880450, 12198550, 12434153, 14681455 and 1 more]; SMC1A (CORUM) [PMID 12198550]; SMC3 (CORUM) [PMID 12198550]; STAG1 (CORUM) [PMID 12198550]; STAG2 (CORUM) [PMID 12198550].